# SP3 (Sp3 transcription factor)

Organism: Homo sapiens
Source: ChEA3 tissue library, urinary
Content: genes co-expressed with the factor in samples of this tissue

Co-expressed genes (300):
STAG1, SF3B1, ZBTB41, PIKFYVE, ZNF148, EPC2, ERBIN, ATF2, PIK3CA, ZNF644, KIDINS220, MARCHF7, FBXO11, VPS54, TRIP12, PDS5A, POLR2M, ARHGAP5, QKI, SNX13, SP4, SMARCAD1, SPAST, CAMK2D, ACAP2,
N4BP2, EDEM3, SMAD4, ZNF654, APPL1, HNRNPLL, PUM2, SOCS5, HECTD1, DCAF17, TASOR, USP34, MIB1, MAP3K2, UBR3, RFX3, DNAJC13, SPRED1, PPP4R3B, PDS5B, RC3H2, RASA2, TBL1XR1, ATAD2B, ROCK2,
SOS1, MSL2, FNDC3A, ZC3H11A, SETD2, DHX15, TRAPPC11, FOXN2, CASD1, GSK3B, ZFYVE16, MAP3K1, MFN1, CLOCK, CSRNP3, RSBN1, AGFG1, CCNT2, COG5, TLK1, PCM1, DCUN1D1, ZBED6, CLASP1, ZMYM2,
USP24, ANKRD17, ZNF518B, SLF2, SUCO, SAMTOR, TCF12, SMCHD1, CUL3, PDIK1L, UBR1, ARID2, APC, LRP6, VCPIP1, STT3B, FAM76B, SOCS6, MYNN, MIER3, MED23, TNKS2, BMPR2, NCOA2, SESTD1,
PRKD3, CNOT6L, BLTP1, ETAA1, BMP2K, RALGAPA1, VPS8, EML4, BLTP3B, ANKRD28, BIRC6, RFX7, STRN, NOTCH2, WAPL, ZNF12, FAM117B, CAMSAP2, TRIM23, WASHC4, KCNT2, KPNA4, GTF2A1, WDFY1, FHIP2A,
PIK3C2A, PPP6R3, ATP7A, NCKAP1, ZNF627, MAP4K3, AHCTF1, ZDHHC17, OSBPL8, PTPN4, SCYL2, RLF, SESN3, CTNNB1, ZBTB34, CRYBG3, LMBRD2, CTDSPL2, MBNL1, TIA1, EEIG2, CEP120, SEMA3D, OPA1, UBR5,
ATP2B1, TMEM131, RANBP2, ARL5A, NIPBL, PPP4R2, PSME4, ZNF484, JMJD1C, ZNF510, TPP2, RALGPS2, NAB1, SENP7, NFXL1, PBRM1, HCFC2, QSER1, DDX6, FRYL, SLC71A1, ZNF106, GNA13, ATP8A1, SEC24B,
ATR, PTAR1, CLTC, ZNF800, LIN54, COG3, JAK2, RNF111, EXOC5, ATP11B, HELZ, ZBTB11, ALMS1, REST, TNPO1, DMXL1, WDR35, SLC39A10, LCORL, HEATR5B, ZEB2, ZZZ3, CEP350, MKLN1, ADGRL3,
PHF3, PPP1R12A, MAN1A2, MEX3C, RAPGEF2, CSNK1G3, EPHA4, PKN2, UBE4A, ZMYM4, MIOS, CDK13, RBM27, ARMC8, AQR, MGA, KLHL9, BRWD3, NBAS, CAPRIN1, BBX, VEZF1, NEK7, SETX, ANKIB1,
DENND1B, PTPRG, DICER1, RB1CC1, SKIL, HIPK1, FBXO38, PPP3CA, AFF4, PPP1CB, PCNX1, TPR, RAP2A, XPR1, RPS6KC1, RYK, USF3, AKAP11, PRMT9, ZFP62, CDC73, BTAF1, PPP4R3A, RABGAP1, PAN3,
ASXL2, TNKS, SLC10A7, AGPS, STAM2, ERCC6L2, CDC14A, JMY, ANKRD13C, C9orf72, TRPC1, KIAA0232, ELMOD2, ALS2, ASH1L, PUM1, CREB1, MAGI3, ZBTB14, PYGO1, ATP2C1, EVI5, ITCH, CGGBP1, USO1,
RASA1, DOCK11, FER, KDM5B, TP53BP1, ATG2B, WDR26, MED13, LIFR, PANK3, HERC1, APPBP2, ZBTB1, REV1, CHD9, RCOR3, SCAF11, FNIP1, PIK3R4, FLRT2, MARCHF1, ZBTB26, SCAF8, PCDH18, ATF7IP
